# RORB (RAR related orphan receptor B)

Organism: Homo sapiens
Source: ChEA3 tissue library, urinary
Content: genes co-expressed with the factor in samples of this tissue

Co-expressed genes (300):
NR5A2 STMND1 GMEB1 AL360294.1 TBXA2R NANOG IZUMO2 DMC1 IDO2 MTND2P12 MORN3 PRXL2C TSPAN10 ZNF382 DNAJC5B SLC36A3 GABPB2 RP11-266I3.1 AC111200.2 RPS6P20 FCAR AC110926.4 TRPC5 CA5A IZUMO1
RP5-859M6.1 FBXO43 METTL2B GPR12 ZBTB25 AP1M1 SPATA31C1 LAT2 AC105339.1 PRR27 HMGB1P8 TCEANC ZBTB8A EIF3EP2 ZNF716 ZNF483 FUT2BP CFAP300 PMCHL1 GFI1B ZNF713 IL40 DAPK2 DAND5 GTF2IP11
RP5-961K14.2 DZANK1 AP006285.1 AP006285.2 AC009967.3 FCRL2 OPA3 ARHGAP42P4 OR1AB1P RP11-229P13.2 ATP6V0A2 SNRPD1 COX6B2 AC005176.2 NPAP1P3 CHST12 RP11-286N22.8 C17orf75 RPP14 ZDHHC24 ITGA2B AMD1P4 RP11-77H9.1 ZNF766 SPRYD4
PLA2G2C RP11-333E13.4 MTPAP ZNF70 ARHGAP42P5 GINS4 NOL9 FAM131A ISLR2 ZNF90P3 ADGRD2 HMGB1P39 RP11-820K3.3 BEND2 PSPN AC010287.1 HAMP TNFRSF9 PLCXD1 DNAAF6 P2RX5-TAX1BP3 C9orf85 DFFB ZNF383 MYL10
ZNF101 KIAA1958 KLK10 SLC35E3 TSLIG1 BCAS4 RP11-444E17.6 TSLIG3C HSCB CRX PDILT IAPP HEATR9 ARL5C BRDT ZNF639 IRGQ TTLL7 TLCD2 CNBD2 ZNF445 PNLIPP1 PCDHA10 TBC1D27P TRUB2
DRAXIN TRIM73 RP11-44F14.1 TMEM239 SPATA21 FRMPD3 RP13-130D24.1 MDS2 NBR2 AC074019.2 NT5DC3 RP11-1016B18.1 TMEM108 CYB561A3 AGO3 RSPH10B2 FRRS1L CTRC ARSK DFFA FLJ42102 TMEM192 FBXL20 C1orf167 CTD-3006G17.2
AL354828.1 TRAPPC5 ESCO1 VSIG1 FANCD2OS LETM2 CEP19 GNG4 LRRC36 WDR31 CRIPTO3 GATD1 FAM177A1 STKLD1 YIPF4 MILR1 RP11-606M12.1 KLHL33 ZBTB8B TERB1 TRAPPC2 YWHAQP5 CCDC38 DUSP28 CD226
SLC5A5 ORAI2 CYP2B7P TMC1 RAD51D ZNF829 TYW5 TERB2 CCL16 VTI1A DRC8 VENTXP4 NSRP1 DNAJC7 GCNA PEX26 TAF8 ASB18 CSF2RA AKR1D1 AC068044.1 APOBEC3A NKAP RP11-570L14.1 XXBAC-BCX105G6.12
SLC19A4P CA6 PADI4 CFAP97D1 PSMD9 LY9 LY6G5C ZNF599 C15orf40 PCDH11X PDCD6IPP2 RP11-430G17.1 ART3 RP11-1348G14.1 C3orf70 ARPIN C2orf80 MPIG6B C5AR2 TRIM72 EFCAB11 MTND4P30 KRT8P29 NLRP12 CIROZ
MTND1P10 ATCAY RP11-347J14.4 SPRED3 PLA2G4C COX18 RP11-34P1.1 EXD1 FERRY3 RP11-44D5.1 PUS1 ZBTB3 NLRC3 ZNF7 SLC25A33 ZIM3 AC092933.4 AC007325.1 ANKLE2 RASGRP3 SSU72 NPAP1P2 GREB1 GPN2 NOTO
MAGEB10 PSTK RPL7AP65 FCF1 MSS51 SAMD4B DDX43P1 BPIFB5P GEMIN6 AC083899.1 ZNF557 SPN ZNF556 PRKN TMEM145 PRAM1 QTRT2 CACNA1A FBXO48 RP11-449H3.1 LRRD1 EPHA10 PBOV1 CYP3A43 MTO1
LINC02210 UBE2L5 HOATZ SETDB2 ABCB9 PAAF1 AL353898.1 CDH18 ZNF136 MYOZ3 IL12RB1 SPACA7 RPL7L1 PROSER3 APOC1P1 KCNJ14 CATSPERD RP11-586D19.1 MARCHF9 HINFP RPL30P11 ZNF674 TMEM68 DBF4B VTI1BP4
